Relations of Homo sapiens NUDT21 in curated interaction databases, through Pathway Commons

NUDT21 interacts with A2M (IntAct/BioGRID) [PMID 21900206]; AAR2 (BioGRID) [PMID 28515276]; ACE2 (BioGRID) [PMID 36057605]; ACOT7 (BioGRID) [PMID 35008187]; ACTC1 (BioGRID) [PMID 30890647]; AKAP13 (BioGRID) [PMID 32203420]; AMOTL1 (HPRD) [PMID 16055720]; AR (BioGRID) [PMID 33640491, 35785414]; ARHGAP11A (BioGRID) [PMID 32203420]; ARHGAP18 (BioGRID) [PMID 35271311]; ARHGAP26 (IntAct/BioGRID) [PMID 32203420]; ARHGAP35 (BioGRID) [PMID 32203420]; ARHGEF16 (BioGRID) [PMID 32203420]; ARID1A (HPRD) [PMID 16055720]; ASB12 (BioGRID) [PMID 24337577]; ASXL2 (BioGRID) [PMID 36180891]; ASXL3 (BioGRID) [PMID 36180891]; ATF1 (BioGRID) [PMID 25192599]; ATXN1 (IntAct/BioGRID/HPRD) [PMID 16713569, 32814053]; ATXN2L (BioGRID) [PMID 24981860]; BAG1 (BioGRID) [PMID 34428256]; BAP1 (BioGRID) [PMID 35446349]; BCL6 (BioGRID) [PMID 35008187]; BIRC3 (BioGRID) [PMID 30948266]; BMI1 (IntAct) [PMID 34316702].
NUDT21 interacts with BRD2 (BioGRID) [PMID 30554943]; BRD3 (BioGRID) [PMID 30554943]; BRD4 (BioGRID) [PMID 30554943]; BRDT (BioGRID) [PMID 30554943]; BTF3 (BioGRID) [PMID 33644029]; BTRC (BioGRID) [PMID 36199071]; C1orf35 (BioGRID) [PMID 24981860]; CAD (HPRD) [PMID 16055720]; CAND1 (IntAct/BioGRID) [PMID 21145461]; CAPRIN1 (BioGRID/HPRD) [PMID 11060040, 35831314]; CARM1 (IntAct/BioGRID) [PMID 23455924]; CBLL1 (IntAct/BioGRID) [PMID 36266428]; CCNF (BioGRID) [PMID 36114006]; CCNT1 (IntAct/BioGRID) [PMID 24981860]; CD2BP2 (IntAct/BioGRID) [PMID 17353931]; CD81 (BioGRID) [PMID 23463506]; CDC42 (BioGRID) [PMID 31478661]; CDC5L (IntAct/BioGRID) [PMID 20467437]; CEBPG (BioGRID) [PMID 35831314]; CELF1 (BioGRID) [PMID 29395067]; CEP126 (IntAct/BioGRID/HPRD) [PMID 16169070, 21900206]; CEP135 (IntAct) [PMID 35709258]; CFDP1 (HPRD) [PMID 16055720]; CFTR (IntAct) [PMID 36012204]; CHTF18 (HPRD) [PMID 16055720].
NUDT21 interacts with CKAP4 (BioGRID) [PMID 24981860]; CLP1 (BioGRID/HPRD) [PMID 11060040]; COQ2 (IntAct/BioGRID) [PMID 29128334]; CPSF1 (HPRD) [PMID 16055720]; CPSF3 (BioGRID) [PMID 35831314]; CPSF6 (IntAct/DIP/BioGRID/HPRD) [PMID 11060040, 16055720, 16189514, 21295486, 22939629, 22960638 and 9 more]; CPSF7 (IntAct/BioGRID/HPRD) [PMID 16189514, 24981860, 25416956, 26344197, 26496610, 32296183 and 1 more]; CRTAP (IntAct/BioGRID) [PMID 26496610]; CSNK1E (BioGRID) [PMID 24981860]; CTNND2 (IntAct/BioGRID) [PMID 21900206]; CTTN (BioGRID) [PMID 24981860]; CUL3 (IntAct/BioGRID) [PMID 21145461]; CUL4B (BioGRID) [PMID 28225217]; CUL7 (BioGRID) [PMID 24711643]; DBN1 (IntAct/BioGRID) [PMID 21900206]; DDRGK1 (BioGRID) [PMID 32807901]; DDX23 (BioGRID) [PMID 34079125]; DDX3X (HPRD) [PMID 16055720]; DDX42 (BioGRID) [PMID 24981860]; DEGS1 (IntAct) [PMID 17353931]; DHX16 (BioGRID) [PMID 35831314]; DHX30 (HPRD) [PMID 16055720]; DHX8 (BioGRID) [PMID 34079125]; DIAPH1 (HPRD) [PMID 16055720]; DISC1 (IntAct/BioGRID) [PMID 29961565].
NUDT21 interacts with DLD (IntAct/BioGRID) [PMID 26344197, 29128334]; DNMT3L (IntAct/BioGRID) [PMID 21900206]; DOT1L (BioGRID) [PMID 35850772]; DTX2 (BioGRID) [PMID 35198878]; DYNC1I1 (IntAct/BioGRID) [PMID 21900206]; EED (IntAct/BioGRID) [PMID 21900206]; EEF1A2 (BioGRID) [PMID 24981860]; EEF1G (IntAct/BioGRID) [PMID 21900206]; EEFSEC (BioGRID) [PMID 22939629]; EFTUD2 (BioGRID) [PMID 28515276]; EIF1B (IntAct) [PMID 17353931]; EIF3A (BioGRID) [PMID 22863883]; EIF3CL (BioGRID) [PMID 22863883]; EIF4H (BioGRID) [PMID 22939629]; EIF5A (BioGRID) [PMID 24981860]; ELAVL1 (BioGRID) [PMID 29395067]; EP300 (BioGRID) [PMID 30110629]; EPRS1 (HPRD) [PMID 16055720]; ERCC3 (BioGRID) [PMID 35831314]; ESR1 (BioGRID) [PMID 20348541]; ESR2 (BioGRID) [PMID 29509190]; EWSR1 (BioGRID/HPRD) [PMID 16055720, 35831314]; EXOSC6 (BIND/BioGRID/HPRD) [PMID 15231747]; EZH2 (BioGRID) [PMID 24457600, 27634302]; F13A1 (IntAct/BioGRID) [PMID 21900206].
NUDT21 interacts with FAF1 (BioGRID) [PMID 22939629]; FAM76B (BioGRID) [PMID 24981860]; FAM90A1 (IntAct/BioGRID) [PMID 32296183]; FANCD2 (BioGRID) [PMID 31180492]; FBN3 (IntAct/BioGRID) [PMID 21900206]; FIP1L1 (BioGRID) [PMID 24981860]; FLAD1 (IntAct/BioGRID) [PMID 21900206]; FN1 (BioGRID) [PMID 19738201]; FOLR1 (BioGRID) [PMID 34185411]; FOXC1 (BioGRID) [PMID 34551306]; FUNDC2 (IntAct/BioGRID) [PMID 21900206]; FUS (BioGRID) [PMID 25192599]; FXR1 (BioGRID) [PMID 35194031]; FXR2 (BioGRID) [PMID 24778252]; FZR1 (BioGRID) [PMID 33306668]; GABARAP (IntAct) [PMID 20562859]; GABARAPL1 (IntAct) [PMID 20562859]; GABARAPL2 (IntAct) [PMID 20562859]; GFAP (IntAct) [PMID 32814053]; GLUD1 (BioGRID) [PMID 24981860]; GOLGA2 (IntAct/BioGRID) [PMID 25416956]; H4C1 (BioGRID) [PMID 30804502]; H4C11 (BioGRID) [PMID 30804502]; H4C12 (BioGRID) [PMID 30804502]; H4C13 (BioGRID) [PMID 30804502].
NUDT21 interacts with H4C14 (BioGRID) [PMID 30804502]; H4C15 (BioGRID) [PMID 30804502]; H4C16 (BioGRID) [PMID 30804502]; H4C2 (BioGRID) [PMID 30804502]; H4C3 (BioGRID) [PMID 30804502]; H4C4 (BioGRID) [PMID 30804502]; H4C5 (BioGRID) [PMID 30804502]; H4C6 (BioGRID) [PMID 30804502]; H4C8 (BioGRID) [PMID 30804502]; H4C9 (BioGRID) [PMID 30804502]; HDAC1 (BioGRID) [PMID 17172643]; HDAC10 (BioGRID) [PMID 17172643]; HDAC2 (BioGRID) [PMID 22939629]; HDAC3 (BioGRID) [PMID 17172643]; HDAC6 (BioGRID) [PMID 35676659]; HDLBP (BioGRID) [PMID 36244648]; HEXIM1 (IntAct/BioGRID) [PMID 24981860]; HLA-C (IntAct) [PMID 17353931]; HMGB2 (BioGRID) [PMID 24981860]; HNF4A (BIND) [PMID 14988562]; HNRNPA1 (IntAct/BioGRID) [PMID 22446626, 34079125]; HNRNPK (IntAct/HPRD) [PMID 16055720, 22960638]; HNRNPL (HPRD) [PMID 16055720]; HNRNPU (HPRD) [PMID 16055720]; HSCB (IntAct/BioGRID) [PMID 28380382].
NUDT21 interacts with HSF4 (IntAct/BioGRID) [PMID 21900206]; HSPA1A (BioGRID) [PMID 32687490]; HSPA1B (BioGRID) [PMID 32687490]; HSPA7 (BioGRID) [PMID 32687490]; HUWE1 (BioGRID) [PMID 25147182]; IGF2BP3 (BioGRID) [PMID 35031058]; IKBKE (IntAct) [PMID 14743216]; IKZF1 (IntAct/BioGRID) [PMID 21900206, 32296183, 35583604]; IKZF3 (BioGRID) [PMID 35583604]; ITCH (BioGRID/HPRD) [PMID 16055720, 35831314]; ITGA4 (BioGRID) [PMID 22623428]; JMJD1C (IntAct/BioGRID) [PMID 21900206]; JMJD6 (IntAct/BioGRID) [PMID 28514442, 33961781]; JUN (IntAct) [PMID 25609649]; KAT6A (BioGRID) [PMID 36180891]; KCMF1 (BioGRID) [PMID 29511261]; KDM4D (IntAct/BioGRID) [PMID 24981860]; KIF21B (IntAct/BioGRID) [PMID 26496610]; KIFAP3 (IntAct/BioGRID) [PMID 21900206]; KLC2 (BioGRID) [PMID 35831314]; KRT75 (IntAct/BioGRID) [PMID 32296183]; L1TD1 (IntAct) [PMID 25702638]; LIN28A (IntAct) [PMID 34816099]; LMAN1 (BioGRID) [PMID 26344197]; LMNA (BioGRID) [PMID 24981860].
NUDT21 interacts with LRPAP1 (BioGRID) [PMID 24981860]; LRRC47 (BioGRID) [PMID 26344197]; LRRK2 (IntAct) [PMID 31046837]; LUC7L2 (BioGRID) [PMID 24981860]; MAB21L2 (IntAct/BioGRID) [PMID 30833792]; MAP1LC3B (IntAct) [PMID 20562859]; MAP3K7 (IntAct) [PMID 14743216]; MAPK3 (IntAct/BioGRID) [PMID 26496610]; MAPT (IntAct) [PMID 35063084]; MASP1 (IntAct/BioGRID) [PMID 21900206]; MCC (IntAct) [PMID 17353931]; MDC1 (IntAct/BioGRID) [PMID 29656893]; MECP2 (BioGRID) [PMID 24981860]; MEPCE (BioGRID) [PMID 24981860]; METTL17 (BioGRID) [PMID 24981860]; METTL3 (IntAct/BioGRID) [PMID 29507755]; MFAP1 (BioGRID) [PMID 24981860]; MIR1-1 (BioGRID) [PMID 28431233]; MIR1-2 (BioGRID) [PMID 28431233]; MIR106A (BioGRID) [PMID 28431233]; MIR106B (BioGRID) [PMID 28431233]; MIR107 (BioGRID) [PMID 28431233]; MIR10B (BioGRID) [PMID 28431233]; MIR122 (BioGRID) [PMID 28431233]; MIR128-2 (BioGRID) [PMID 28431233].
NUDT21 interacts with MIR138-1 (BioGRID) [PMID 28431233]; MIR140 (BioGRID) [PMID 28431233]; MIR141 (BioGRID) [PMID 28431233]; MIR143 (BioGRID) [PMID 28431233]; MIR145 (BioGRID) [PMID 28431233]; MIR155 (BioGRID) [PMID 28431233]; MIR15A (BioGRID) [PMID 28431233]; MIR15B (BioGRID) [PMID 28431233]; MIR16-1 (BioGRID) [PMID 28431233]; MIR16-2 (BioGRID) [PMID 28431233]; MIR17 (BioGRID) [PMID 28431233]; MIR18A (BioGRID) [PMID 28431233]; MIR18B (BioGRID) [PMID 28431233]; MIR199A1 (BioGRID) [PMID 28431233]; MIR199A2 (BioGRID) [PMID 28431233]; MIR19A (BioGRID) [PMID 28431233]; MIR19B1 (BioGRID) [PMID 28431233]; MIR19B2 (BioGRID) [PMID 28431233]; MIR200B (BioGRID) [PMID 28431233]; MIR205 (BioGRID) [PMID 28431233]; MIR206 (BioGRID) [PMID 28431233]; MIR20A (BioGRID) [PMID 28431233]; MIR214 (BioGRID) [PMID 28431233]; MIR221 (BioGRID) [PMID 28431233]; MIR25 (BioGRID) [PMID 28431233].
NUDT21 interacts with MIR29A (BioGRID) [PMID 28431233]; MIR29B2 (BioGRID) [PMID 28431233]; MIR29C (BioGRID) [PMID 28431233]; MIR31 (BioGRID) [PMID 28431233]; MIR34A (BioGRID) [PMID 28431233]; MIR34B (BioGRID) [PMID 28431233]; MIR34C (BioGRID) [PMID 28431233]; MIR363 (BioGRID) [PMID 28431233]; MIR429 (BioGRID) [PMID 28431233]; MIR451A (BioGRID) [PMID 28431233]; MIR7-2 (BioGRID) [PMID 28431233]; MIR9-2 (BioGRID) [PMID 28431233]; MIR92A1 (BioGRID) [PMID 28431233]; MIRLET7A1 (BioGRID) [PMID 28431233]; MIRLET7A2 (BioGRID) [PMID 28431233]; MIRLET7A3 (BioGRID) [PMID 28431233]; MIRLET7B (BioGRID) [PMID 28431233]; MIRLET7C (BioGRID) [PMID 28431233]; MIRLET7D (BioGRID) [PMID 28431233]; MIRLET7E (BioGRID) [PMID 28431233]; MIRLET7F1 (BioGRID) [PMID 28431233]; MIRLET7F2 (BioGRID) [PMID 28431233]; MIRLET7G (BioGRID) [PMID 28431233]; MIRLET7I (BioGRID) [PMID 28431233]; MKNK2 (IntAct/BioGRID) [PMID 26496610].
NUDT21 interacts with MPG (IntAct) [PMID 17353931]; MRE11 (BioGRID/HPRD) [PMID 11060040, 35831314]; MTREX (BioGRID) [PMID 22939629]; MYC (BioGRID) [PMID 35013218, 36424410]; MYCN (BioGRID) [PMID 35013218]; MYL6 (IntAct/BioGRID/HPRD) [PMID 16189514, 31515488, 32296183]; MYZAP (HPRD) [PMID 16055720]; NBEAL2 (IntAct) [PMID 29187380]; NDC80 (IntAct/BioGRID) [PMID 24981860]; NEDD4 (BioGRID/HPRD) [PMID 16055720]; NFX1 (BioGRID) [PMID 31059266]; NGEF (IntAct/BioGRID) [PMID 21900206]; NHLRC2 (BioGRID) [PMID 31594818]; NIF3L1 (IntAct/BioGRID) [PMID 16189514]; NKX2-1 (BioGRID) [PMID 28192407]; NONO (BioGRID) [PMID 24981860]; NPM1 (BioGRID) [PMID 23402259]; NR2C2 (BioGRID) [PMID 30463901]; NSRP1 (BioGRID) [PMID 24981860]; NTAQ1 (IntAct/BioGRID) [PMID 32296183]; NTRK1 (BioGRID) [PMID 25921289]; NUFIP2 (BioGRID) [PMID 24981860]; NUP98 (IntAct/BioGRID) [PMID 26496610]; OBSL1 (BioGRID) [PMID 24711643]; OCRL (BioGRID) [PMID 32203420].
NUDT21 interacts with P3H1 (IntAct/BioGRID) [PMID 26496610]; P3H2 (IntAct/BioGRID) [PMID 26496610]; PAPOLA (BioGRID) [PMID 17172643]; PCF11 (BioGRID) [PMID 26344197, 35831314]; PDIA6 (BioGRID) [PMID 24981860]; PGRMC2 (HPRD) [PMID 16189514]; PHB1 (BioGRID) [PMID 27025967]; PIH1D1 (BioGRID) [PMID 28515276]; PIP4K2A (BioGRID) [PMID 24981860]; PLEKHA4 (BioGRID) [PMID 31091453]; PLEKHG3 (BioGRID) [PMID 32203420]; PMAIP1 (BioGRID) [PMID 32913203]; POLR2A (BioGRID/HPRD) [PMID 16055720, 31980388, 35831314]; POLR2B (HPRD) [PMID 16055720]; POLR2C (IntAct/BioGRID/HPRD) [PMID 16055720, 21900206]; POLR2E (HPRD) [PMID 16055720]; POLR2M (HPRD) [PMID 16055720]; POLR3A (HPRD) [PMID 16055720]; PPIL4 (BioGRID) [PMID 24981860]; PPP1CA (BioGRID) [PMID 29669786, 35831314]; PPP1R10 (BioGRID) [PMID 24981860]; PPP1R7 (BioGRID) [PMID 35831314]; PRCP (BioGRID) [PMID 35831314]; PRP4K (IntAct/BioGRID) [PMID 23602568, 24981860]; PRPF38A (BioGRID) [PMID 24981860].
NUDT21 interacts with PRPF40A (BioGRID) [PMID 24981860]; PRPF8 (BioGRID/HPRD) [PMID 11060040, 16055720, 28515276]; PSMF1 (BioGRID/HPRD) [PMID 16189514]; PSPC1 (IntAct/BioGRID) [PMID 24981860, 32296183]; PTBP1 (BioGRID/HPRD) [PMID 11060040, 35831314]; PTN (IntAct/BioGRID) [PMID 21900206]; PYCR1 (IntAct/BioGRID) [PMID 21900206]; RAB27A (IntAct/BioGRID) [PMID 30833792]; RAD18 (BioGRID) [PMID 31076518]; RAD50 (BioGRID) [PMID 35831314]; RAF1 (BioGRID) [PMID 36244648]; RAPGEF2 (HPRD) [PMID 16055720]; RARA (BioGRID) [PMID 23402259]; RBBP6 (BioGRID) [PMID 32460013]; RBM25 (BioGRID) [PMID 24981860]; RBM39 (BioGRID) [PMID 28302793]; RBM48 (IntAct/BioGRID/HPRD) [PMID 16169070, 21900206]; RBMX (BioGRID) [PMID 35831314]; RC3H1 (BioGRID) [PMID 30209976]; RC3H2 (BioGRID) [PMID 30209976]; RCC1 (IntAct/BioGRID) [PMID 21900206]; RECQL4 (BioGRID) [PMID 29229926]; RELB (IntAct) [PMID 14743216]; RIF1 (BioGRID) [PMID 26344197]; RNF19A (IntAct/BioGRID) [PMID 21900206].
NUDT21 interacts with RNF2 (BioGRID) [PMID 24457600]; RNF31 (BioGRID) [PMID 27545878]; RNF43 (BioGRID) [PMID 34702444, 35676246]; RNPS1 (IntAct/BioGRID) [PMID 17353931, 26496610]; RPA1 (BioGRID) [PMID 24332808]; RPA2 (BioGRID) [PMID 24332808]; RPA3 (BioGRID) [PMID 24332808]; RPAP2 (HPRD) [PMID 16055720]; RPAP3 (HPRD) [PMID 16055720]; RPL18 (BioGRID) [PMID 22863883]; RPL23A (BioGRID) [PMID 24981860]; RPLP1 (IntAct/BioGRID/HPRD) [PMID 16169070, 21900206]; RPS19 (BioGRID) [PMID 24981860]; RPS3 (BioGRID) [PMID 22939629]; RPS3A (HPRD) [PMID 16055720]; RPSA (BioGRID) [PMID 24981860]; RRP1B (IntAct) [PMID 20926688]; RXRB (IntAct) [PMID 20195357]; S100A13 (BioGRID) [PMID 22939629]; S100PBP (IntAct/BioGRID) [PMID 32296183]; SART1 (BioGRID) [PMID 24981860]; SEM1 (IntAct/BioGRID) [PMID 21900206]; SEMA5B (IntAct/BioGRID) [PMID 21900206]; SF3B1 (IntAct/BioGRID) [PMID 21900206]; SFPQ (BioGRID/HPRD) [PMID 11060040, 24981860].
NUDT21 interacts with SHC1 (IntAct/BioGRID) [PMID 21900206]; SIPA1L1 (BioGRID) [PMID 22939629]; SIRT1 (BioGRID) [PMID 17172643]; SIRT2 (BioGRID) [PMID 17172643]; SLC16A11 (IntAct) [PMID 28666119]; SLC44A1 (IntAct/BioGRID) [PMID 21900206]; SMARCC1 (HPRD) [PMID 16055720]; SMC2 (HPRD) [PMID 11060040]; SMURF1 (BioGRID) [PMID 23184937]; SNCA (BioGRID) [PMID 36634849]; SNCAIP (IntAct/BioGRID) [PMID 21900206]; SNRNP70 (BioGRID/HPRD) [PMID 14561889, 29802200]; SOD1 (IntAct) [PMID 26496610]; SP100 (IntAct/BioGRID) [PMID 24981860]; SPAG8 (IntAct/BioGRID) [PMID 32296183]; SPIN1 (BioGRID) [PMID 24981860]; SRPK1 (IntAct/BioGRID) [PMID 23602568]; SRPK2 (IntAct/BioGRID) [PMID 23602568]; SRSF7 (HPRD) [PMID 16055720]; STAU1 (BioGRID) [PMID 23125841, 36232890]; STIP1 (BioGRID) [PMID 33239621]; SYDE1 (IntAct/BioGRID) [PMID 32203420]; SYDE2 (IntAct/BioGRID) [PMID 32203420]; TAF2 (BioGRID) [PMID 24981860]; TCERG1 (BioGRID) [PMID 16055720].
NUDT21 interacts with TEPSIN (IntAct/BioGRID) [PMID 32296183]; THRAP3 (HPRD) [PMID 16055720]; TJP1 (BioGRID/HPRD) [PMID 11060040, 35831314]; TLE1 (IntAct/BioGRID) [PMID 21900206]; TMPO (BioGRID) [PMID 28902428]; TNIP2 (BioGRID) [PMID 27609421]; TNPO3 (BioGRID) [PMID 35271311]; TOLLIP (BioGRID) [PMID 33545068]; TOP1 (BioGRID) [PMID 24981860]; TOP3B (IntAct/BioGRID) [PMID 26496610]; TOX4 (BioGRID) [PMID 24981860]; TP53BP1 (IntAct/BioGRID) [PMID 29656893]; TRA2A (IntAct/BioGRID) [PMID 21900206]; TRAF6 (IntAct) [PMID 17353931]; TRIM23 (IntAct/BioGRID) [PMID 32296183]; TRIM27 (IntAct/BioGRID) [PMID 25416956, 32296183]; TRIM67 (BioGRID) [PMID 36215168]; TRIP4 (BioGRID) [PMID 27684187]; TXNDC9 (BioGRID) [PMID 26344197]; U2AF1 (HPRD) [PMID 11060040]; U2AF2 (BioGRID/HPRD) [PMID 11060040, 35831314]; UBAP2L (BioGRID/HPRD) [PMID 16055720, 35831314]; UFL1 (BioGRID) [PMID 32807901]; URI1 (HPRD) [PMID 16055720]; VCAM1 (IntAct/BioGRID) [PMID 19738201, 22623428].
NUDT21 interacts with VCL (BIND) [PMID 15163412]; VHL (IntAct) [PMID 17353931]; VIM (BioGRID) [PMID 22939629]; VIRMA (IntAct/BioGRID) [PMID 29507755]; WBP2 (HPRD) [PMID 16055720]; WDR76 (BioGRID) [PMID 25817432]; WDR82 (BioGRID) [PMID 24981860]; WWOX (IntAct/BioGRID) [PMID 16055720]; WWP2 (BioGRID) [PMID 25071155, 31048545]; WWTR1 (IntAct) [PMID 20972459]; XRCC4 (BioGRID) [PMID 22939629]; XRCC6 (BioGRID) [PMID 30585729]; YAF2 (BioGRID) [PMID 27684187]; YBX1 (HPRD) [PMID 16055720]; YY1 (BioGRID) [PMID 24981860]; ZBTB48 (IntAct/BioGRID) [PMID 21900206, 26496610]; ZC3H18 (BioGRID) [PMID 29298432]; ZNF655 (IntAct/BioGRID) [PMID 32296183]; ZRANB1 (IntAct/BioGRID) [PMID 32296183, 35944360].
NUDT21 is in a complex with ACIN1 (CORUM) [PMID 12226669]; ALYREF (CORUM) [PMID 12226669]; AQR (CORUM) [PMID 12226669]; BCAS2 (CORUM) [PMID 12226669]; BUD13 (CORUM) [PMID 12226669]; BUD31 (CORUM) [PMID 12226669]; CACTIN (CORUM) [PMID 12226669]; CAPRIN1 (CORUM) [PMID 11060040]; CD2BP2 (CORUM) [PMID 12226669]; CDC40 (CORUM) [PMID 12226669]; CDC5L (CORUM) [PMID 12226669]; CDK12 (CORUM) [PMID 12226669]; CFAP20 (CORUM) [PMID 12226669]; CIRBP (CORUM) [PMID 12226669]; CLP1 (CORUM) [PMID 11060040]; CPSF3 (CORUM) [PMID 11060040]; CPSF6 (IntAct/CORUM) [PMID 11060040, 12226669, 14681455, 16055720, 18445629, 20695905 and 1 more]; CPSF7 (IntAct/CORUM) [PMID 11060040, 14681455, 18445629, 20695905, 21295486]; CRNKL1 (CORUM) [PMID 12226669]; CTNNBL1 (CORUM) [PMID 12226669]; CWC15 (CORUM) [PMID 12226669]; CWC22 (CORUM) [PMID 12226669]; DDX17 (CORUM) [PMID 12226669]; DDX23 (CORUM) [PMID 12226669]; DDX39B (CORUM) [PMID 12226669].
NUDT21 is in a complex with DDX3X (CORUM) [PMID 12226669]; DDX41 (CORUM) [PMID 12226669]; DDX46 (CORUM) [PMID 12226669]; DDX5 (CORUM) [PMID 12226669]; DHX15 (CORUM) [PMID 12226669]; DHX16 (CORUM) [PMID 11060040, 12226669]; DHX38 (CORUM) [PMID 12226669]; DHX8 (CORUM) [PMID 12226669]; DHX9 (CORUM) [PMID 12226669]; DNAJC8 (CORUM) [PMID 12226669]; EFTUD2 (CORUM) [PMID 12226669]; EIF4A3 (CORUM) [PMID 12226669]; ERCC3 (CORUM) [PMID 11060040]; ESS2 (CORUM) [PMID 12226669]; EWSR1 (CORUM) [PMID 16055720]; GTF2H4 (CORUM) [PMID 11060040]; HTATSF1 (CORUM) [PMID 12226669]; IGF2BP3 (CORUM) [PMID 12226669]; IK (CORUM) [PMID 12226669]; ISY1 (CORUM) [PMID 12226669]; ITCH (CORUM) [PMID 16055720]; LSM2 (CORUM) [PMID 12226669]; LSM3 (CORUM) [PMID 12226669]; LSM4 (CORUM) [PMID 12226669]; LSM6 (CORUM) [PMID 12226669].
NUDT21 is in a complex with LSM7 (CORUM) [PMID 12226669]; LUC7L3 (CORUM) [PMID 12226669]; MAGOH (CORUM) [PMID 12226669]; MFAP1 (CORUM) [PMID 12226669]; MOV10 (CORUM) [PMID 12226669]; MRE11 (CORUM) [PMID 11060040]; MTREX (CORUM) [PMID 12226669]; NCBP1 (CORUM) [PMID 12226669]; NCBP2 (CORUM) [PMID 12226669]; PABPC1 (CORUM) [PMID 12226669]; PAXBP1 (CORUM) [PMID 12226669]; PCF11 (CORUM) [PMID 11060040]; PLRG1 (CORUM) [PMID 12226669]; POLR2A (CORUM) [PMID 16055720]; PPIE (CORUM) [PMID 12226669]; PPIH (CORUM) [PMID 12226669]; PPIL1 (CORUM) [PMID 12226669]; PPIL2 (CORUM) [PMID 12226669]; PPIL3 (CORUM) [PMID 12226669]; PPM1G (CORUM) [PMID 12226669]; PPWD1 (CORUM) [PMID 12226669]; PRP4K (CORUM) [PMID 12226669]; PRPF18 (CORUM) [PMID 12226669]; PRPF19 (CORUM) [PMID 12226669]; PRPF3 (CORUM) [PMID 12226669].
NUDT21 is in a complex with PRPF31 (CORUM) [PMID 12226669]; PRPF4 (CORUM) [PMID 12226669]; PRPF40A (CORUM) [PMID 12226669]; PRPF6 (CORUM) [PMID 12226669]; PRPF8 (CORUM) [PMID 12226669]; PTBP1 (CORUM) [PMID 11060040]; PUF60 (CORUM) [PMID 12226669]; RBM15 (CORUM) [PMID 12226669]; RBM17 (CORUM) [PMID 12226669]; RBM22 (CORUM) [PMID 12226669]; RBM25 (CORUM) [PMID 12226669]; RBM39 (CORUM) [PMID 12226669]; RBM8A (CORUM) [PMID 12226669]; RNPS1 (CORUM) [PMID 12226669]; SART1 (CORUM) [PMID 12226669]; SF1 (CORUM) [PMID 12226669]; SF3A1 (CORUM) [PMID 12226669]; SF3A2 (CORUM) [PMID 12226669]; SF3A3 (CORUM) [PMID 12226669]; SF3B1 (CORUM) [PMID 12226669]; SF3B2 (CORUM) [PMID 12226669]; SF3B3 (CORUM) [PMID 12226669]; SF3B4 (CORUM) [PMID 12226669]; SF3B6 (CORUM) [PMID 12226669]; SFPQ (CORUM) [PMID 11060040].
NUDT21 is in a complex with SLU7 (CORUM) [PMID 12226669]; SMNDC1 (CORUM) [PMID 12226669]; SMU1 (CORUM) [PMID 12226669]; SNRNP200 (CORUM) [PMID 12226669]; SNRNP27 (CORUM) [PMID 12226669]; SNRNP40 (CORUM) [PMID 12226669]; SNRNP70 (CORUM) [PMID 12226669]; SNRPA (CORUM) [PMID 12226669]; SNRPA1 (CORUM) [PMID 12226669]; SNRPB (CORUM) [PMID 12226669]; SNRPB2 (CORUM) [PMID 12226669]; SNRPC (CORUM) [PMID 12226669]; SNRPD1 (CORUM) [PMID 12226669]; SNRPD2 (CORUM) [PMID 12226669]; SNRPD3 (CORUM) [PMID 12226669]; SNRPE (CORUM) [PMID 12226669]; SNRPF (CORUM) [PMID 12226669]; SNRPG (CORUM) [PMID 12226669]; SNU13 (CORUM) [PMID 12226669]; SNW1 (CORUM) [PMID 12226669]; SPEN (CORUM) [PMID 12226669]; SRRM1 (CORUM) [PMID 12226669]; SRRM2 (CORUM) [PMID 12226669]; SRRT (CORUM) [PMID 12226669]; SRSF1 (CORUM) [PMID 12226669].
NUDT21 is in a complex with SRSF11 (CORUM) [PMID 12226669]; SRSF2 (CORUM) [PMID 12226669]; SRSF3 (CORUM) [PMID 12226669]; SRSF4 (CORUM) [PMID 12226669]; SRSF5 (CORUM) [PMID 12226669]; SRSF6 (CORUM) [PMID 12226669]; SRSF7 (CORUM) [PMID 12226669]; SRSF9 (CORUM) [PMID 12226669]; SYF2 (CORUM) [PMID 12226669]; TCERG1 (CORUM) [PMID 12226669]; TFIP11 (CORUM) [PMID 12226669]; THOC1 (CORUM) [PMID 12226669]; THOC2 (CORUM) [PMID 12226669]; THOC3 (CORUM) [PMID 12226669]; THOC5 (CORUM) [PMID 12226669]; THOC6 (CORUM) [PMID 12226669]; THOC7 (CORUM) [PMID 12226669]; TJP1 (CORUM) [PMID 11060040]; TRA2B (CORUM) [PMID 12226669]; TRIR (CORUM) [PMID 12226669]; TXNL4A (CORUM) [PMID 12226669]; U2AF1 (CORUM) [PMID 11060040, 12226669]; U2AF2 (CORUM) [PMID 11060040, 12226669]; U2SURP (CORUM) [PMID 12226669]; UBAP2L (CORUM) [PMID 16055720].
NUDT21 is in a complex with USP39 (CORUM) [PMID 12226669]; VIRMA (CORUM) [PMID 12226669]; WBP11 (CORUM) [PMID 12226669]; WTAP (CORUM) [PMID 12226669]; XAB2 (CORUM) [PMID 12226669]; ZNF207 (CORUM) [PMID 12226669].